# RNA polymerase II general transcription initiation factor binding

Organism: Candida parapsilosis CDC317
Source: Gene Ontology annotations
Aspect: molecular function
Evidence codes: IEA electronic annotation

Binding to a basal RNA polymerase II transcription factor, any of the factors involved in formation of the preinitiation complex (PIC) by RNA polymerase II and defined as a basal or general transcription factor.

Genes annotated directly (1):
- TAF145 (Taf145p): enables, IEA

Identifier: GO:0001091
Synonyms: RNA polymerase II basal transcription factor binding
Parent terms: is a RNA polymerase II complex binding; is a general transcription initiation factor binding
